Transcription factor: Hmga2 (high mobility group AT-hook 2)
Species: Mus musculus
Database: TFLink, small- and large-scale evidence

Targets (9):
Cdh1, Ifnb1, Igf2bp2, Mia, Nfkb1, Nkx2-5, Snai1, Snai2, Twist1
